peptidylamidoglycolate lyase activity
Danio rerio, Gene Ontology annotations

Catalysis of the reaction: peptidylamidoglycolate = peptidyl amide + glyoxylate.

Identifier: GO:0004598
Parent terms: is a amidine-lyase activity; is a catalytic activity, acting on a protein
Aspect: molecular function
Evidence codes: IEA electronic annotation

Genes annotated directly (1):
- pam (peptidylglycine alpha-amidating monooxygenase): enables, IEA
